Organism: Homo sapiens
Source: ChEA3 tissue library, liver
Content: genes co-expressed with the factor in samples of this tissue

Co-expressed genes (300):
SH2B1, ENGASE, INO80E, D2HGDH, KAT2A, RING1, RUSF1, ZNF862, JMJD7-PLA2G4B, TMEM198B, CRIPAK, TRPV1, GIGYF1, VARS2, SCNN1D, FAM229A, MLXIPL, ZBTB48, RECQL5, ZNF512B, RGL2, CPSF7, MAN2C1, CTDSP1, STPG3,
IL11RA, CIRBP, PAN2, SLC2A4RG, RFNG, TNS2, SKIC2, SNRNP70, MUM1, PNPLA7, CTIF, PRSS53, ZNF76, NEIL1, OXER1, PARP3, PEX6, ATF6B, PLXNB1, AGAP3, PLA2G4B, AKT2, GTF2H4, TBC1D17, PILRB,
FBXW4, RP4-800G7.2, CLASRP, HEXD, NISCH, DHX16, CHRD, PRR14, SEC31B, METTL25B, SMO, AC093838.4, AHSA2P, STX16, XAB2, FRS3, SGSM2, CDK5RAP3, GGA1, WASH2P, PCED1A, EML3, PITPNM2, TSC2, WDR59,
SELENOO, NPIPA1, ARHGEF10L, ANKRD24, ZBTB22, UBXN6, CCDC17, CBX7, GSDMB, CRY2, ANAPC2, PPIL2, GTF2IP20, CEP164, CLK2, TTC31, SLC38A10, PPP6R2, STK36, PLA2G6, ACSF2, TUBGCP6, TYK2, ZNF251, ACAD10,
TEPSIN, CROCC, PABPN1, RANBP10, PABPC1L, KLC4, CTSZ, SS18L1, PPP1R12C, UBAP1L, ZDHHC8, ZNF212, IL17RC, RP11-274B21.3, RP11-949J7.8, TPCN1, TJAP1, SPATA25, CHAD, SF1, CDK10, HDAC6, DNAJB2, MBD6, ZNF784,
LRP5L, SLC17A9, MAP2K7, ZMIZ2, CNOT12, STX1B, STAT6, RNF207, SEMA6C, PRR22, TRIM26, HDAC10, GLYCTK, SPG7, SRRT, GOLGA8B, TUT1, ZNF768, RSAD1, STX4, PTMS, FBRS, PPP1R3E, CRTC2, DNAH1,
GGT7, NPIPB11, FHIP1B, NSUN5P1, LY6G5B, FAAP100, WDR6, ECHDC2, NFE2L1, TRIM66, DCAF8, GOLGA2P5, GOLGA6L5P, SLC12A9, MPND, ZFTRAF1, ADAMTS13, LPIN3, GCGR, LZTR1, MST1P2, LCN12, FTCD, DMAP1, LIMS2,
MAU2, PATZ1, MZF1, FAM193B, INO80B, ZNF513, MT-ATP6, MIB2, UCKL1, INTS11, ZACN, GAA, DVL1, QRICH2, APBB3, PTOV1, AGAP6, ZXDC, POLM, TNPO2, THNSL2, ZNF444, TAF1C, COG4, OGFR,
PER1, LTBP3, APH1A, TELO2, SMARCD2, BRF1, RP11-203F10.1, PEX5, MICAL3, ANO8, IFFO1, FHIP2B, CHRNA4, DENND2B, MTSS2, HAPLN4, ZDHHC18, AMY2B, GUCA1B, MEN1, TBCD, ABCG5, CALML6, VAV2, DYNLL2,
SAFB2, SH3GL1P3, TMEM259, TAOK2, TMEM63B, ANKRD23, FBXO31, EXOC3L4, STAG3L5P, ABCC6, DCST2, MATCAP1, IRF3, PALM3, LRRC75B, ATG16L2, BAG6, TOM1L2, ZSWIM8, RTEL1-TNFRSF6B, PROC, MBD3, FBXO44, ADAMTSL4, AC138969.4,
CCER2, ACOX2, SCARF1, CAMKK2, RORC, CXXC1, DHRS1, HNRNPUL2, CAPS, RNF31, CYP4F12, PBX2, NTN5, ATG4B, ACCS, TMPRSS6, ARFGAP2, BTBD2, ATAT1, IGSF8, QTRT1, LSM14B, STAT2, PLEKHA6, BDH1,
SLC6A16, SNED1, RFX1, FASTK, SIRT3, SCRN2, ORMDL3, CRTC1, SLC6A13, DXO, SH3GLB2, COL18A1, WASH3P, POU5F1P3, AGER, NECAB2, NHERF2, PCSK4, BANF1P2, VPS52, TRAPPC14, SLC25A27, PARP10, TEF, LETMD1

Transcription factor: RXRB (retinoid X receptor beta)
